Curated Gene Ontology annotations of one organism
Evidence codes: ISS sequence or structural similarity

mitochondrial inner membrane (cellular component, GO:0005743)
- COII (Cytochrome c oxidase subunit 2): located in, ISS

cytochrome-c oxidase activity (molecular function, GO:0004129)
- COII: enables, ISS

Organism: Sitophilus granarius
